# Abnormal Head Size MP:0011496

Organism: Mus musculus
Source: Enrichr library MGI Mammalian Phenotype Level 4 2024
Set type: genes associated with a phenotype
Resource: http://www.informatics.jax.org/

Genes (21):
Niban1 Smoc1 Slc25a1 Enkur Itch Ubn2 Amt Npr2 Mettl23 Zfp414 Tmem209 Cyb561 Nxn Atr Slmap Ctnnb1 Fgfr3 Cnnm2 Phgdh Cdh11 Spred1
